left/right axis specification
Bos taurus, Gene Ontology annotations

The establishment, maintenance and elaboration of the left/right axis. The left/right axis is defined by a line that runs orthogonal to both the anterior/posterior and dorsal/ventral axes. Each side is defined from the viewpoint of the organism rather of the observer (as per anatomical axes).

Identifier: GO:0070986
Synonyms: left-right axis specification
Parent terms: is a axis specification; part of left/right pattern formation
Aspect: biological process
Evidence codes: IEA electronic annotation

Genes annotated directly: involved in, IEA (4):
CITED2, DLL1, NOTCH1, NOTCH2
